Disease: Neointima Formation
Species: Homo sapiens
Database: DisGeNET, curated associations
UMLS: C2936381
Class: Pathologic Function

Associated genes (6):
- AGT (angiotensinogen): score 0.30; CTD; 2 papers
- ATP7A (ATPase copper transporting alpha): score 0.30; CTD; 1 papers
- KLF5 (KLF transcription factor 5): score 0.30; CTD; 1 papers
- S1PR1 (sphingosine-1-phosphate receptor 1): score 0.30; CTD; 1 papers
- MMP2 (matrix metallopeptidase 2): score 0.30; CTD; 1 papers
- MMP9 (matrix metallopeptidase 9): score 0.30; CTD; 1 papers
